GO term: formate transport
Species: Homo sapiens
Database: Gene Ontology annotations
Description: The directed movement of formate into, out of or within a cell, or between cells, by means of some agent such as a transporter or pore.
Identifier: GO:0015724
Parent terms: is a monocarboxylic acid transport
Aspect: biological process
Evidence codes: ISS sequence or structural similarity

Genes annotated directly (1):
- SLC26A6 (solute carrier family 26 member 6): involved in, ISS
